# LAPTM5

Organism: Homo sapiens
Source: Harmonizome dataset Pathway Commons Protein-Protein Interactions
Set type: interacting protein
Association: protein-protein associations from low-throughput or high-throughput protein-protein interaction data
Measurement: association by data aggregation

lysosomal protein transmembrane 5. This gene encodes a transmembrane receptor that is associated with lysosomes. The encoded protein, also known as E3 protein, may play a role in hematopoiesis. [provided by RefSeq, Feb 2009] (NCBI Entrez Gene Database, 7805)

Genes (27):
- ANKRD13A (ankyrin repeat domain 13A)
- BAG3 (BAG cochaperone 3)
- DCUN1D1 (defective in cullin neddylation 1 domain containing 1)
- EPN1 (epsin 1)
- EPN2 (epsin 2)
- EPN3 (epsin 3)
- EPS15 (epidermal growth factor receptor pathway substrate 15)
- GGA3 (golgi associated, gamma adaptin ear containing, ARF binding protein 3)
- HERC1 (HECT and RLD domain containing E3 ubiquitin protein ligase family member 1)
- HEY1 (hes related family bHLH transcription factor with YRPW motif 1)
- HEYL (hes related family bHLH transcription factor with YRPW motif like)
- HUWE1 (HECT, UBA and WWE domain containing E3 ubiquitin protein ligase 1)
- ITCH (itchy E3 ubiquitin protein ligase)
- KRT7 (keratin 7)
- LAMP1 (lysosome associated membrane protein 1)
- NEDD4 (NEDD4 E3 ubiquitin protein ligase)
- NEDD4L (NEDD4 like E3 ubiquitin protein ligase)
- RNF168 (ring finger protein 168)
- SMURF2 (SMAD specific E3 ubiquitin protein ligase 2)
- TAF1 (TATA-box binding protein associated factor 1)
- TNFAIP3 (TNF alpha induced protein 3)
- TOM1L2 (target of myb1 like 2 membrane trafficking protein)
- UBA52 (ubiquitin A-52 residue ribosomal protein fusion product 1)
- UBAC1 (UBA domain containing 1)
- UBC (ubiquitin C)
- USP13 (ubiquitin specific peptidase 13)
- WWP1 (WW domain containing E3 ubiquitin protein ligase 1)

Link: http://www.ncbi.nlm.nih.gov/gene/7805
